Organism: Mus musculus
Source: Alliance of Genome Resources disease annotations
Evidence codes: IEA electronic annotation

Associated genes (3):
- Adam28 (a disintegrin and metallopeptidase domain 28): implicated via orthology, IEA based on ADAM28 (Hsa)
- Carm1 (coactivator-associated arginine methyltransferase 1): marker via orthology, IEA based on CARM1 (Hsa)
- Pik3ca (phosphatidylinositol-4,5-bisphosphate 3-kinase catalytic subunit alpha): implicated via orthology, IEA based on PIK3CA (Hsa)

Disease: estrogen receptor-positive breast cancer
A hormone receptor-positive breast cancer that is characterized by the presence of estrogen receptors.
Identifier: DOID:0060075
Parent terms: is a hormone receptor-positive breast cancer
